Organism: Homo sapiens
Source: miEAA, GO Annotations indirect mature

microRNAs (143):
- hsa-miR-1-3p
- hsa-miR-1-5p
- hsa-miR-101-3p
- hsa-miR-101-5p
- hsa-miR-106a-5p
- hsa-miR-106b-5p
- hsa-miR-107
- hsa-miR-1207-5p
- hsa-miR-1252-3p
- hsa-miR-125a-3p
- hsa-miR-125a-5p
- hsa-miR-126-3p
- hsa-miR-126-5p
- hsa-miR-1277-5p
- hsa-miR-1293
- hsa-miR-130b-5p
- hsa-miR-133a-3p
- hsa-miR-134-5p
- hsa-miR-140-5p
- hsa-miR-141-5p
- hsa-miR-145-5p
- hsa-miR-147a
- hsa-miR-150-5p
- hsa-miR-15a-5p
- hsa-miR-15b-5p
- hsa-miR-16-1-3p
- hsa-miR-16-5p
- hsa-miR-17-5p
- hsa-miR-181a-5p
- hsa-miR-185-5p
- hsa-miR-186-5p
- hsa-miR-195-5p
- hsa-miR-199a-3p
- hsa-miR-199a-5p
- hsa-miR-200b-3p
- hsa-miR-200c-3p
- hsa-miR-203a-3p
- hsa-miR-205-3p
- hsa-miR-205-5p
- hsa-miR-206
- hsa-miR-20a-5p
- hsa-miR-20b-5p
- hsa-miR-21-5p
- hsa-miR-211-3p
- hsa-miR-296-5p
- hsa-miR-297
- hsa-miR-299-3p
- hsa-miR-29a-3p
- hsa-miR-29b-3p
- hsa-miR-29c-3p
- hsa-miR-302d-3p
- hsa-miR-3126-5p
- hsa-miR-3163
- hsa-miR-320a-3p
- hsa-miR-329-3p
- hsa-miR-330-3p
- hsa-miR-335-5p
- hsa-miR-34a-5p
- hsa-miR-34b-3p
- hsa-miR-361-5p
- hsa-miR-362-3p
- hsa-miR-363-5p
- hsa-miR-3646
- hsa-miR-3662
- hsa-miR-3667-3p
- hsa-miR-369-3p
- hsa-miR-372-3p
- hsa-miR-373-3p
- hsa-miR-374a-3p
- hsa-miR-374a-5p
- hsa-miR-374b-3p
- hsa-miR-374b-5p
- hsa-miR-378a-3p
- hsa-miR-383-5p
- hsa-miR-3924
- hsa-miR-3941
- hsa-miR-410-3p
- hsa-miR-423-3p
- hsa-miR-424-5p
- hsa-miR-4263
- hsa-miR-429
- hsa-miR-4448
- hsa-miR-4483
- hsa-miR-4497
- hsa-miR-4514
- hsa-miR-451b
- hsa-miR-4524a-5p
- hsa-miR-4524b-5p
- hsa-miR-4692
- hsa-miR-4719
- hsa-miR-4735-5p
- hsa-miR-4753-3p
- hsa-miR-4763-3p
- hsa-miR-4789-5p
- hsa-miR-495-3p
- hsa-miR-497-5p
- hsa-miR-503-5p
- hsa-miR-504-5p
- hsa-miR-5193
- hsa-miR-520g-3p
- hsa-miR-520h
- hsa-miR-567
- hsa-miR-568
- hsa-miR-5682
- hsa-miR-5688
- hsa-miR-5692a
- hsa-miR-5692b
- hsa-miR-5692c
- hsa-miR-5694
- hsa-miR-576-5p
- hsa-miR-598-5p
- hsa-miR-603
- hsa-miR-646
- hsa-miR-660-3p
- hsa-miR-670-5p
- hsa-miR-6734-3p
- hsa-miR-6736-3p
- hsa-miR-6745
- hsa-miR-6748-5p
- hsa-miR-6756-5p
- hsa-miR-6759-5p
- hsa-miR-6766-5p
- hsa-miR-6768-5p
- hsa-miR-6769a-5p
- hsa-miR-6769b-5p
- hsa-miR-6793-5p
- hsa-miR-6808-5p
- hsa-miR-6838-5p
- hsa-miR-6870-3p
- hsa-miR-6871-3p
- hsa-miR-6873-5p
- hsa-miR-6875-5p
- hsa-miR-6893-5p
- hsa-miR-7-1-3p
- hsa-miR-7-2-3p
- hsa-miR-718
- hsa-miR-7845-5p
- hsa-miR-8485
- hsa-miR-9-5p
- hsa-miR-93-5p
- hsa-miR-940
- hsa-miR-942-3p
- hsa-miR-95-5p

microRNA set: vascular endothelial growth factor receptor 1 binding (GO:0043183)
